Organism: Caenorhabditis elegans
Source: WormBase phenotype annotations

Genes whose perturbation gives this phenotype (3):
- ced-10 (Ras-related protein ced-10): (allele) WBPaper00050421
- dyn-1 (Dynamin): (allele) WBPaper00050421
- lst-4 (PX domain-containing protein;Sorting nexin lst-4): (allele) WBPaper00050421

Phenotype: persistent primordial germ cell lobes
Animals exhibit persistent cellular lobes of the primordial germ cells Z2 and/or Z3 at the L1 larval stage or later, in contrast to wild type animals
Identifier: WBPhenotype:0002486
Parent terms: is a germline precursor cell morphology variant
